Organism: Drosophila melanogaster
Source: FlyEnrichr library GO Molecular Function 2018
Set type: genes annotated to a Gene Ontology molecular function

Genes (21):
Cad96Ca, Nrk, btl, tor, otk, sev, CG3277, CG10702, Ror, InR, Drl-2, Eph, Egfr, Ret, Alk, Pvr, htl, Tie, drl, Ddr, dnt

Gene set: transmembrane receptor protein kinase activity (GO:0019199)
